Global parietal epithelial cell (PEC), Kidney
Mus musculus, CellMarker 2.0

Papers: Role of Ca 2+ transients at the node of the mouse embryo in breaking of left-right symmetry. Science advances 2020 (PMID 32743070)
Tissue: Kidney
Condition: normal

Marker genes (1):
- Anxa3 (annexin A3): experiment (PMID 32743070)
